# North Carolina macular dystrophy

Organism: Rattus norvegicus
Source: Alliance of Genome Resources disease annotations
Evidence codes: IEA electronic annotation

A retinal macular dystrophy characterized by limited drusen, larger confluent drusen, or severe colobomatous-like chorioretinal atrophy in the central macular region present at birth that are nonprogressive that has material basis in heterozygous mutation in a DNase I hypersensitivity site on chromosome 6q16 upstream of the PRDM13 gene.

Associated genes (1):
- Prdm13 (PR/SET domain 13): implicated via orthology, IEA based on Prdm13 (Dme)

Identifier: DOID:0070439
Synonyms: CAPED; central areolar pigment epithelial dystrophy; central retinal pigment epithelial dystrophy; MCDR1; NCMD; progressive foveal dystrophy
Parent terms: is a retinal macular dystrophy
